# N-((2-(hydroxyaminocarbonyl)methyl)-4-methylpentanoyl)-3-(2'-naphthyl)alanylalanine, 2-aminoethylamide

Organism: Homo sapiens
Source: Harmonizome dataset CTD Gene-Chemical Interactions
Set type: chemical
Association: gene-chemical associations by manual literature curation
Measurement: association by literature curation

Genes (12):
- CXCL8 (C-X-C motif chemokine ligand 8)
- EGFR (epidermal growth factor receptor)
- ELANE (elastase, neutrophil expressed)
- IFNG (interferon gamma)
- IL6 (interleukin 6)
- MAPK1 (mitogen-activated protein kinase 1)
- MAPK3 (mitogen-activated protein kinase 3)
- MUC5AC (mucin 5AC, oligomeric mucus/gel-forming)
- SDC1 (syndecan 1)
- SDC4 (syndecan 4)
- TGFA (transforming growth factor alpha)
- TNF (tumor necrosis factor)

Link: http://ctdbase.org/detail.go?type=chem&acc=C092152
